GO term: cellular response to nitric oxide
Species: Rattus norvegicus
Database: Gene Ontology annotations
Description: Any process that results in a change in state or activity of a cell (in terms of movement, secretion, enzyme production, gene expression, etc.) as a result of a nitric oxide stimulus.
Identifier: GO:0071732
Parent terms: is a response to nitric oxide; is a cellular response to oxygen-containing compound; is a cellular response to reactive nitrogen species
Aspect: biological process
Evidence codes: IDA direct assay; IEA electronic annotation; IEP expression pattern; IMP mutant phenotype; IPI physical interaction; ISO sequence orthology; ISS sequence or structural similarity

Genes annotated directly (27):
- Aifm1 (apoptosis inducing factor, mitochondria associated 1): involved in, IEP PMID:18560609
- Aqp1 (aquaporin 1): involved in, ISO
- Atp5f1a (ATP synthase F1 subunit alpha): involved in, IEP PMID:25658244
- Atp5f1c (ATP synthase F1 subunit gamma): involved in, IEP PMID:25658244
- Bcar1 (BCAR1 scaffold protein, Cas family member): involved in, IPI with Crk PMID:12714323
- Bcl2l1 (Bcl2-like 1): involved in, IEP PMID:25726415
- Ccna2 (cyclin A2): involved in, IEP PMID:9610538
- Cflar (CASP8 and FADD-like apoptosis regulator): involved in, IMP PMID:18292530
- Crk (CRK proto-oncogene, adaptor protein): involved in, IPI with Bcar1 PMID:12714323
- Crp (C-reactive protein): involved in, IEP PMID:9704587
- Dnm2 (dynamin 2): involved in, IEP PMID:25100282
- Dpep1 (dipeptidase 1): involved in, ISS; ISO
- Foxo1 (forkhead box O1): involved in, ISS; IEA; ISO
- Gata5 (GATA binding protein 5): involved in, IEP PMID:25726415
- Gucy1b1 (guanylate cyclase 1 soluble subunit beta 1): involved in, ISS
- Hnrnpd (heterogeneous nuclear ribonucleoprotein D): involved in, IDA PMID:16683234
- Kcnc2 (potassium voltage-gated channel subfamily C member 2): involved in, IDA PMID:11281123
- Mapk8 (mitogen-activated protein kinase 8): acts upstream of or within, ISO
- Mb (myoglobin): involved in, IEP PMID:19650765
- Ptpn1 (protein tyrosine phosphatase, non-receptor type 1): involved in, IMP PMID:12117721
- Rasd1 (ras related dexamethasone induced 1): involved in, IDA PMID:11086993
- Sftpa1 (surfactant protein A1): involved in, IEP PMID:15640287
- Sftpb (surfactant protein B): involved in, IEP PMID:15640287
- Sftpc (surfactant protein C): involved in, IEP PMID:15640287
- Thbs1 (thrombospondin 1): acts upstream of or within, ISO
- Tpo (thyroid peroxidase): involved in, IEP PMID:17714035
- Traf2 (Tnf receptor-associated factor 2): acts upstream of or within, ISO
